Organism: Homo sapiens
Source: TransmiR v3, ChIP-seq

Level 1: binding at a predicted promoter (3):
- hsa-mir-12136
- hsa-mir-3185
- hsa-mir-4530

Level 2: binding at a promoter supported by high-throughput data (3):
- hsa-mir-6866
- hsa-mir-6894
- hsa-mir-6895

Transcription factor: ZNF346 (zinc finger protein 346)
